Set: MKNK2
Species: Homo sapiens
Database: Harmonizome dataset PhosphoSitePlus Substrates of Kinases
Description: MAP kinase interacting serine/threonine kinase 2. This gene encodes a member of the calcium/calmodulin-dependent protein kinases (CAMK) Ser/Thr protein kinase family, which belongs to the protein kinase superfamily. This protein contains conserved DLG (asp-leu-gly) and ENIL (glu-asn-ile-leu) motifs, and an N-terminal polybasic region which binds importin A and the translation factor scaffold protein eukaryotic initiation factor 4G (eIF4G). This protein is one of the downstream kinases activated by mitogen-activated protein (MAP) kinases. It phosphorylates the eukaryotic initiation factor 4E (eIF4E), thus playing important roles in the initiation of mRNA translation, oncogenic transformation and malignant cell proliferation. In addition to eIF4E, this protein also interacts with von Hippel-Lindau tumor suppressor (VHL), ring-box 1 (Rbx1) and Cullin2 (Cul2), which are all components of the CBC(VHL) ubiquitin ligase E3 complex. Multiple alternatively spliced transcript variants have been found, but the full-length nature and biological activity of only two variants are determined. These two variants encode distinct isoforms which differ in activity and regulation, and in subcellular localization. [provided by RefSeq, Aug 2011] (NCBI Entrez Gene Database, 2872)
Link: http://www.ncbi.nlm.nih.gov/gene/2872
Set type: kinase
Association: substrate-kinase associations from low-throughput or high-throughput phosphoproteomics data
Measurement: association by data aggregation

Genes (4):
EIF4E, SFPQ, SPRY2, PLEC
